Organism: Homo sapiens
Source: Harmonizome dataset GO Biological Process Annotations 2015
Set type: biological process

Genes (48):
ATG12, ATG2A, ATG2B, ATG3, ATG4A, ATG4B, ATG4C, ATG4D, ATG5, ATG7, ATG9A, BNIP3, CISD2, DENR, EIF2D, FBXO7, FIS1, FUNDC1, FUNDC2, GABARAP, GABARAPL1, GABARAPL2, GBF1, GFM2, KIF5B,
KIF9, KLC1, MAP1LC3A, MAP1LC3B, MAP1LC3B2, MAP1LC3C, MARK2, MCTS1, MRRF, MTIF2, MTIF3, PINK1, PLK3, PRKN, SPATA18, SQSTM1, STX5, USP30, VRK1, WDR45, WDR45B, WIPI1, WIPI2

Gene list: organelle disassembly
The disaggregation of an organelle into its constituent components. (Gene Ontology, GO_1903008)
Link: http://amigo.geneontology.org/amigo/term/GO:1903008
